Organism: Macaca mulatta
Source: Gene Ontology annotations
Aspect: biological process
Evidence codes: IEA electronic annotation

Genes annotated directly: involved in, IEA (4):
DDX1 DDX21 DHX36 TICAM1

GO term: positive regulation of myeloid dendritic cell cytokine production
Any process that activates or increases the frequency, rate, or extent of myeloid dendritic cell cytokine production.
Identifier: GO:0002735
Synonyms: up regulation of myeloid dendritic cell cytokine production; up-regulation of myeloid dendritic cell cytokine production; upregulation of myeloid dendritic cell cytokine production
Parent terms: is a positive regulation of dendritic cell cytokine production; is a regulation of myeloid dendritic cell cytokine production; is a positive regulation of myeloid leukocyte mediated immunity; is a positive regulation of myeloid leukocyte cytokine production involved in immune response
Regulates: positively regulates myeloid dendritic cell cytokine production
